# CHEMBL330998

Organism: Homo sapiens
Source: Probes & Drugs

Targets (4):
- RARB (retinoic acid receptor beta): cellular pActivity 5.92
- RXRA (retinoid X receptor alpha): cellular pActivity 5.58
- RARA (retinoic acid receptor alpha): cellular pActivity 6.0
- RARG (retinoic acid receptor gamma): cellular pActivity 8.1
